Organism: Rattus norvegicus
Source: miEAA, miRWalk GO mature

microRNAs (1):
- rno-miR-34a-5p

microRNA set: GO0060982 coronary artery morphogenesis
